# cellular component (GO:0005575) (part 1 of 2)

Organism: Homo sapiens
Source: miEAA, GO Annotations indirect mature

microRNAs (1775):
hsa-let-7a-2-3p, hsa-let-7a-3p, hsa-let-7a-5p, hsa-let-7b-3p, hsa-let-7b-5p, hsa-let-7c-3p, hsa-let-7c-5p, hsa-let-7d-5p, hsa-let-7e-5p, hsa-let-7f-1-3p, hsa-let-7f-2-3p, hsa-let-7f-5p, hsa-let-7g-3p, hsa-let-7g-5p, hsa-let-7i-5p, hsa-miR-1-3p, hsa-miR-1-5p, hsa-miR-100-3p, hsa-miR-100-5p, hsa-miR-101-3p, hsa-miR-103a-3p, hsa-miR-106a-3p, hsa-miR-106a-5p, hsa-miR-106b-3p, hsa-miR-106b-5p,
hsa-miR-107, hsa-miR-10a-5p, hsa-miR-10b-3p, hsa-miR-10b-5p, hsa-miR-1180-5p, hsa-miR-1182, hsa-miR-1183, hsa-miR-1184, hsa-miR-1185-1-3p, hsa-miR-1185-2-3p, hsa-miR-1185-5p, hsa-miR-1193, hsa-miR-1199-5p, hsa-miR-1200, hsa-miR-1202, hsa-miR-1205, hsa-miR-1206, hsa-miR-1207-3p, hsa-miR-1207-5p, hsa-miR-1208, hsa-miR-122-5p, hsa-miR-1224-3p, hsa-miR-1224-5p, hsa-miR-1225-3p, hsa-miR-1225-5p,
hsa-miR-1226-3p, hsa-miR-1226-5p, hsa-miR-1227-3p, hsa-miR-1227-5p, hsa-miR-1228-3p, hsa-miR-122b-5p, hsa-miR-1233-3p, hsa-miR-1233-5p, hsa-miR-1234-3p, hsa-miR-1236-3p, hsa-miR-1237-3p, hsa-miR-1237-5p, hsa-miR-1238-3p, hsa-miR-124-3p, hsa-miR-124-5p, hsa-miR-1244, hsa-miR-1245a, hsa-miR-1245b-3p, hsa-miR-1245b-5p, hsa-miR-1247-3p, hsa-miR-1247-5p, hsa-miR-1248, hsa-miR-1249-5p, hsa-miR-1250-3p, hsa-miR-1252-3p,
hsa-miR-1252-5p, hsa-miR-1253, hsa-miR-1255a, hsa-miR-1255b-5p, hsa-miR-1257, hsa-miR-125a-3p, hsa-miR-125a-5p, hsa-miR-125b-2-3p, hsa-miR-125b-5p, hsa-miR-126-5p, hsa-miR-1260a, hsa-miR-1260b, hsa-miR-1262, hsa-miR-1266-3p, hsa-miR-1266-5p, hsa-miR-1267, hsa-miR-1268a, hsa-miR-1268b, hsa-miR-127-5p, hsa-miR-1271-5p, hsa-miR-1273c, hsa-miR-1273h-5p, hsa-miR-1275, hsa-miR-1276, hsa-miR-1277-5p,
hsa-miR-1278, hsa-miR-1279, hsa-miR-128-1-5p, hsa-miR-128-2-5p, hsa-miR-128-3p, hsa-miR-1281, hsa-miR-1282, hsa-miR-1283, hsa-miR-1284, hsa-miR-1285-3p, hsa-miR-1285-5p, hsa-miR-1287-3p, hsa-miR-1287-5p, hsa-miR-1288-5p, hsa-miR-1289, hsa-miR-129-1-3p, hsa-miR-129-2-3p, hsa-miR-129-5p, hsa-miR-1291, hsa-miR-1292-3p, hsa-miR-1292-5p, hsa-miR-1293, hsa-miR-1294, hsa-miR-1295a, hsa-miR-1295b-5p,
hsa-miR-1296-5p, hsa-miR-1297, hsa-miR-1298-3p, hsa-miR-1301-3p, hsa-miR-1302, hsa-miR-1303, hsa-miR-1304-3p, hsa-miR-1304-5p, hsa-miR-1305, hsa-miR-1306-3p, hsa-miR-1306-5p, hsa-miR-1307-3p, hsa-miR-130a-3p, hsa-miR-130a-5p, hsa-miR-130b-3p, hsa-miR-130b-5p, hsa-miR-132-3p, hsa-miR-1321, hsa-miR-1322, hsa-miR-1323, hsa-miR-1324, hsa-miR-133a-5p, hsa-miR-134-3p, hsa-miR-134-5p, hsa-miR-1343-3p,
hsa-miR-1343-5p, hsa-miR-135a-5p, hsa-miR-135b-3p, hsa-miR-135b-5p, hsa-miR-136-5p, hsa-miR-137-3p, hsa-miR-138-2-3p, hsa-miR-138-5p, hsa-miR-139-3p, hsa-miR-139-5p, hsa-miR-140-3p, hsa-miR-140-5p, hsa-miR-141-3p, hsa-miR-141-5p, hsa-miR-142-3p, hsa-miR-142-5p, hsa-miR-143-3p, hsa-miR-143-5p, hsa-miR-144-3p, hsa-miR-145-5p, hsa-miR-1468-3p, hsa-miR-1468-5p, hsa-miR-146a-3p, hsa-miR-146a-5p, hsa-miR-146b-5p,
hsa-miR-1470, hsa-miR-147a, hsa-miR-148a-3p, hsa-miR-148a-5p, hsa-miR-148b-3p, hsa-miR-148b-5p, hsa-miR-149-3p, hsa-miR-149-5p, hsa-miR-150-5p, hsa-miR-151a-3p, hsa-miR-151a-5p, hsa-miR-152-3p, hsa-miR-152-5p, hsa-miR-153-3p, hsa-miR-153-5p, hsa-miR-1537-5p, hsa-miR-154-5p, hsa-miR-155-3p, hsa-miR-155-5p, hsa-miR-1587, hsa-miR-15a-3p, hsa-miR-15a-5p, hsa-miR-15b-3p, hsa-miR-15b-5p, hsa-miR-16-5p,
hsa-miR-17-3p, hsa-miR-17-5p, hsa-miR-181a-2-3p, hsa-miR-181a-5p, hsa-miR-181b-5p, hsa-miR-181c-5p, hsa-miR-181d-5p, hsa-miR-182-3p, hsa-miR-182-5p, hsa-miR-1825, hsa-miR-1827, hsa-miR-183-3p, hsa-miR-183-5p, hsa-miR-184, hsa-miR-185-5p, hsa-miR-186-3p, hsa-miR-186-5p, hsa-miR-188-3p, hsa-miR-188-5p, hsa-miR-18a-3p, hsa-miR-18a-5p, hsa-miR-1908-5p, hsa-miR-1909-3p, hsa-miR-190a-3p, hsa-miR-190a-5p,
hsa-miR-190b-5p, hsa-miR-1910-3p, hsa-miR-1911-3p, hsa-miR-1911-5p, hsa-miR-1912-3p, hsa-miR-1913, hsa-miR-1914-3p, hsa-miR-1914-5p, hsa-miR-1915-3p, hsa-miR-192-3p, hsa-miR-192-5p, hsa-miR-193a-3p, hsa-miR-193a-5p, hsa-miR-193b-3p, hsa-miR-193b-5p, hsa-miR-194-5p, hsa-miR-195-5p, hsa-miR-196a-3p, hsa-miR-196a-5p, hsa-miR-196b-5p, hsa-miR-197-3p, hsa-miR-1972, hsa-miR-1976, hsa-miR-198, hsa-miR-199a-3p,
hsa-miR-199a-5p, hsa-miR-199b-3p, hsa-miR-199b-5p, hsa-miR-19a-3p, hsa-miR-19a-5p, hsa-miR-19b-1-5p, hsa-miR-19b-2-5p, hsa-miR-19b-3p, hsa-miR-200a-3p, hsa-miR-200a-5p, hsa-miR-200b-3p, hsa-miR-200b-5p, hsa-miR-200c-3p, hsa-miR-200c-5p, hsa-miR-202-3p, hsa-miR-202-5p, hsa-miR-203a-3p, hsa-miR-203a-5p, hsa-miR-203b-5p, hsa-miR-204-3p, hsa-miR-204-5p, hsa-miR-205-3p, hsa-miR-205-5p, hsa-miR-2052, hsa-miR-2053,
hsa-miR-2054, hsa-miR-208a-3p, hsa-miR-208a-5p, hsa-miR-208b-3p, hsa-miR-208b-5p, hsa-miR-20a-3p, hsa-miR-20a-5p, hsa-miR-20b-3p, hsa-miR-20b-5p, hsa-miR-21-5p, hsa-miR-210-5p, hsa-miR-211-3p, hsa-miR-211-5p, hsa-miR-2110, hsa-miR-2115-3p, hsa-miR-2116-3p, hsa-miR-2116-5p, hsa-miR-2117, hsa-miR-214-3p, hsa-miR-214-5p, hsa-miR-215-3p, hsa-miR-215-5p, hsa-miR-216a-3p, hsa-miR-216a-5p, hsa-miR-216b-3p,
hsa-miR-216b-5p, hsa-miR-217-5p, hsa-miR-218-1-3p, hsa-miR-218-2-3p, hsa-miR-218-5p, hsa-miR-219a-1-3p, hsa-miR-219b-3p, hsa-miR-219b-5p, hsa-miR-22-3p, hsa-miR-22-5p, hsa-miR-221-3p, hsa-miR-221-5p, hsa-miR-222-3p, hsa-miR-222-5p, hsa-miR-223-3p, hsa-miR-223-5p, hsa-miR-224-3p, hsa-miR-224-5p, hsa-miR-2276-5p, hsa-miR-2278, hsa-miR-2355-3p, hsa-miR-2355-5p, hsa-miR-2392, hsa-miR-23a-3p, hsa-miR-23b-3p,
hsa-miR-23c, hsa-miR-24-1-5p, hsa-miR-24-2-5p, hsa-miR-24-3p, hsa-miR-2467-3p, hsa-miR-2467-5p, hsa-miR-25-3p, hsa-miR-25-5p, hsa-miR-2681-5p, hsa-miR-2682-3p, hsa-miR-26a-1-3p, hsa-miR-26a-2-3p, hsa-miR-26a-5p, hsa-miR-26b-5p, hsa-miR-27a-3p, hsa-miR-27a-5p, hsa-miR-27b-3p, hsa-miR-27b-5p, hsa-miR-28-5p, hsa-miR-2861, hsa-miR-2909, hsa-miR-296-3p, hsa-miR-296-5p, hsa-miR-297, hsa-miR-299-5p,
hsa-miR-29a-3p, hsa-miR-29b-2-5p, hsa-miR-29b-3p, hsa-miR-29c-3p, hsa-miR-300, hsa-miR-301a-3p, hsa-miR-301a-5p, hsa-miR-301b-3p, hsa-miR-301b-5p, hsa-miR-302a-3p, hsa-miR-302b-3p, hsa-miR-302b-5p, hsa-miR-302c-3p, hsa-miR-302c-5p, hsa-miR-302d-3p, hsa-miR-302d-5p, hsa-miR-302e, hsa-miR-302f, hsa-miR-3064-3p, hsa-miR-3065-5p, hsa-miR-3074-3p, hsa-miR-30a-3p, hsa-miR-30a-5p, hsa-miR-30b-3p, hsa-miR-30b-5p,
hsa-miR-30c-1-3p, hsa-miR-30c-2-3p, hsa-miR-30c-5p, hsa-miR-30d-3p, hsa-miR-30d-5p, hsa-miR-30e-3p, hsa-miR-30e-5p, hsa-miR-31-3p, hsa-miR-31-5p, hsa-miR-3118, hsa-miR-3119, hsa-miR-3120-3p, hsa-miR-3120-5p, hsa-miR-3121-3p, hsa-miR-3121-5p, hsa-miR-3122, hsa-miR-3124-3p, hsa-miR-3125, hsa-miR-3126-5p, hsa-miR-3127-3p, hsa-miR-3128, hsa-miR-3129-5p, hsa-miR-3130-3p, hsa-miR-3131, hsa-miR-3133,
hsa-miR-3134, hsa-miR-3135a, hsa-miR-3135b, hsa-miR-3136-3p, hsa-miR-3137, hsa-miR-3138, hsa-miR-3139, hsa-miR-3140-3p, hsa-miR-3142, hsa-miR-3143, hsa-miR-3144-3p, hsa-miR-3144-5p, hsa-miR-3145-3p, hsa-miR-3145-5p, hsa-miR-3148, hsa-miR-3149, hsa-miR-3150a-3p, hsa-miR-3150b-3p, hsa-miR-3151-5p, hsa-miR-3152-3p, hsa-miR-3153, hsa-miR-3154, hsa-miR-3155a, hsa-miR-3155b, hsa-miR-3157-3p,
hsa-miR-3157-5p, hsa-miR-3158-3p, hsa-miR-3158-5p, hsa-miR-3159, hsa-miR-3160-3p, hsa-miR-3160-5p, hsa-miR-3161, hsa-miR-3162-3p, hsa-miR-3162-5p, hsa-miR-3163, hsa-miR-3164, hsa-miR-3165, hsa-miR-3166, hsa-miR-3168, hsa-miR-3173-3p, hsa-miR-3175, hsa-miR-3178, hsa-miR-3179, hsa-miR-3180, hsa-miR-3180-3p, hsa-miR-3182, hsa-miR-3183, hsa-miR-3184-3p, hsa-miR-3184-5p, hsa-miR-3185,
hsa-miR-3187-3p, hsa-miR-3187-5p, hsa-miR-3188, hsa-miR-3190-5p, hsa-miR-3191-3p, hsa-miR-3192-5p, hsa-miR-3194-3p, hsa-miR-3194-5p, hsa-miR-3195, hsa-miR-3196, hsa-miR-3197, hsa-miR-3198, hsa-miR-3199, hsa-miR-32-3p, hsa-miR-32-5p, hsa-miR-3200-5p, hsa-miR-3201, hsa-miR-3202, hsa-miR-320a-3p, hsa-miR-320b, hsa-miR-320c, hsa-miR-320d, hsa-miR-323a-5p, hsa-miR-324-3p, hsa-miR-324-5p,
hsa-miR-328-3p, hsa-miR-328-5p, hsa-miR-329-3p, hsa-miR-329-5p, hsa-miR-330-3p, hsa-miR-331-3p, hsa-miR-331-5p, hsa-miR-335-3p, hsa-miR-335-5p, hsa-miR-337-3p, hsa-miR-338-3p, hsa-miR-338-5p, hsa-miR-339-5p, hsa-miR-33a-3p, hsa-miR-33a-5p, hsa-miR-33b-5p, hsa-miR-340-5p, hsa-miR-342-3p, hsa-miR-342-5p, hsa-miR-345-5p, hsa-miR-346, hsa-miR-34a-3p, hsa-miR-34a-5p, hsa-miR-34b-3p, hsa-miR-34c-3p,
hsa-miR-34c-5p, hsa-miR-3529-3p, hsa-miR-3605-5p, hsa-miR-3606-3p, hsa-miR-3609, hsa-miR-361-5p, hsa-miR-3611, hsa-miR-3612, hsa-miR-3613-3p, hsa-miR-3614-3p, hsa-miR-3614-5p, hsa-miR-3616-3p, hsa-miR-3616-5p, hsa-miR-3617-3p, hsa-miR-3618, hsa-miR-3619-3p, hsa-miR-3619-5p, hsa-miR-362-3p, hsa-miR-362-5p, hsa-miR-3620-5p, hsa-miR-3622a-5p, hsa-miR-3622b-5p, hsa-miR-363-3p, hsa-miR-363-5p, hsa-miR-3646,
hsa-miR-3650, hsa-miR-3652, hsa-miR-3657, hsa-miR-365a-3p, hsa-miR-365a-5p, hsa-miR-365b-3p, hsa-miR-365b-5p, hsa-miR-3660, hsa-miR-3662, hsa-miR-3663-3p, hsa-miR-3663-5p, hsa-miR-3664-3p, hsa-miR-3664-5p, hsa-miR-3665, hsa-miR-3666, hsa-miR-3667-3p, hsa-miR-3667-5p, hsa-miR-367-3p, hsa-miR-367-5p, hsa-miR-3670, hsa-miR-3671, hsa-miR-3672, hsa-miR-3674, hsa-miR-3675-3p, hsa-miR-3677-5p,
hsa-miR-3678-3p, hsa-miR-3679-3p, hsa-miR-3679-5p, hsa-miR-3680-3p, hsa-miR-3681-3p, hsa-miR-3681-5p, hsa-miR-3682-3p, hsa-miR-3685, hsa-miR-3686, hsa-miR-3688-5p, hsa-miR-3689a-3p, hsa-miR-3689a-5p, hsa-miR-3689b-3p, hsa-miR-3689b-5p, hsa-miR-3689c, hsa-miR-3689d, hsa-miR-3689e, hsa-miR-3689f, hsa-miR-369-3p, hsa-miR-3690, hsa-miR-3691-5p, hsa-miR-3692-3p, hsa-miR-3692-5p, hsa-miR-3714, hsa-miR-371a-5p,
hsa-miR-371b-3p, hsa-miR-371b-5p, hsa-miR-372-3p, hsa-miR-372-5p, hsa-miR-373-3p, hsa-miR-373-5p, hsa-miR-374a-3p, hsa-miR-374a-5p, hsa-miR-374b-3p, hsa-miR-374b-5p, hsa-miR-374c-5p, hsa-miR-375-3p, hsa-miR-376a-2-5p, hsa-miR-376a-3p, hsa-miR-376b-3p, hsa-miR-376b-5p, hsa-miR-376c-3p, hsa-miR-376c-5p, hsa-miR-377-3p, hsa-miR-377-5p, hsa-miR-378a-5p, hsa-miR-378g, hsa-miR-379-3p, hsa-miR-380-3p, hsa-miR-381-3p,
hsa-miR-382-3p, hsa-miR-382-5p, hsa-miR-383-3p, hsa-miR-383-5p, hsa-miR-384, hsa-miR-3909, hsa-miR-3910, hsa-miR-3911, hsa-miR-3912-5p, hsa-miR-3913-3p, hsa-miR-3913-5p, hsa-miR-3915, hsa-miR-3916, hsa-miR-3919, hsa-miR-3920, hsa-miR-3921, hsa-miR-3924, hsa-miR-3925-3p, hsa-miR-3925-5p, hsa-miR-3926, hsa-miR-3927-3p, hsa-miR-3928-3p, hsa-miR-3929, hsa-miR-3934-3p, hsa-miR-3934-5p,
hsa-miR-3935, hsa-miR-3936, hsa-miR-3938, hsa-miR-3941, hsa-miR-3942-5p, hsa-miR-3944-5p, hsa-miR-3960, hsa-miR-3972, hsa-miR-3973, hsa-miR-3975, hsa-miR-3976, hsa-miR-409-3p, hsa-miR-409-5p, hsa-miR-410-3p, hsa-miR-411-3p, hsa-miR-411-5p, hsa-miR-412-3p, hsa-miR-421, hsa-miR-423-3p, hsa-miR-423-5p, hsa-miR-424-5p, hsa-miR-425-5p, hsa-miR-4251, hsa-miR-4252, hsa-miR-4254,
hsa-miR-4255, hsa-miR-4256, hsa-miR-4257, hsa-miR-4262, hsa-miR-4263, hsa-miR-4264, hsa-miR-4267, hsa-miR-4268, hsa-miR-4269, hsa-miR-4270, hsa-miR-4271, hsa-miR-4273, hsa-miR-4275, hsa-miR-4276, hsa-miR-4277, hsa-miR-4279, hsa-miR-4280, hsa-miR-4282, hsa-miR-4284, hsa-miR-4285, hsa-miR-4287, hsa-miR-4289, hsa-miR-429, hsa-miR-4290, hsa-miR-4291,
hsa-miR-4292, hsa-miR-4293, hsa-miR-4294, hsa-miR-4295, hsa-miR-4297, hsa-miR-4298, hsa-miR-4299, hsa-miR-4302, hsa-miR-4303, hsa-miR-4304, hsa-miR-4306, hsa-miR-4307, hsa-miR-4308, hsa-miR-4309, hsa-miR-431-5p, hsa-miR-4311, hsa-miR-4314, hsa-miR-4317, hsa-miR-4319, hsa-miR-432-3p, hsa-miR-432-5p, hsa-miR-4320, hsa-miR-4323, hsa-miR-4324, hsa-miR-4325,
hsa-miR-4326, hsa-miR-4328, hsa-miR-4329, hsa-miR-433-5p, hsa-miR-4330, hsa-miR-4421, hsa-miR-4422, hsa-miR-4423-3p, hsa-miR-4423-5p, hsa-miR-4426, hsa-miR-4427, hsa-miR-4428, hsa-miR-4429, hsa-miR-4430, hsa-miR-4432, hsa-miR-4433a-3p, hsa-miR-4433a-5p, hsa-miR-4433b-3p, hsa-miR-4433b-5p, hsa-miR-4434, hsa-miR-4435, hsa-miR-4436a, hsa-miR-4436b-3p, hsa-miR-4436b-5p, hsa-miR-4437,
hsa-miR-4438, hsa-miR-4441, hsa-miR-4443, hsa-miR-4446-3p, hsa-miR-4446-5p, hsa-miR-4447, hsa-miR-4450, hsa-miR-4451, hsa-miR-4452, hsa-miR-4453, hsa-miR-4455, hsa-miR-4456, hsa-miR-4458, hsa-miR-4460, hsa-miR-4463, hsa-miR-4464, hsa-miR-4465, hsa-miR-4468, hsa-miR-4469, hsa-miR-4471, hsa-miR-4472, hsa-miR-4473, hsa-miR-4475, hsa-miR-4476, hsa-miR-4477a,
hsa-miR-4477b, hsa-miR-4478, hsa-miR-448, hsa-miR-4480, hsa-miR-4482-3p, hsa-miR-4483, hsa-miR-4484, hsa-miR-4485-5p, hsa-miR-4486, hsa-miR-4487, hsa-miR-4488, hsa-miR-4490, hsa-miR-4491, hsa-miR-4492, hsa-miR-4493, hsa-miR-4494, hsa-miR-4495, hsa-miR-4496, hsa-miR-4497, hsa-miR-4498, hsa-miR-4499, hsa-miR-449a, hsa-miR-449b-3p, hsa-miR-449b-5p, hsa-miR-4500,
hsa-miR-4501, hsa-miR-4502, hsa-miR-4503, hsa-miR-4505, hsa-miR-4506, hsa-miR-4508, hsa-miR-4509, hsa-miR-450a-1-3p, hsa-miR-450a-2-3p, hsa-miR-450b-5p, hsa-miR-4510, hsa-miR-4511, hsa-miR-4512, hsa-miR-4514, hsa-miR-4516, hsa-miR-4517, hsa-miR-4518, hsa-miR-452-3p, hsa-miR-4520-2-3p, hsa-miR-4520-3p, hsa-miR-4524a-3p, hsa-miR-4524a-5p, hsa-miR-4524b-3p, hsa-miR-4524b-5p, hsa-miR-4525,
hsa-miR-4526, hsa-miR-4527, hsa-miR-4529-3p, hsa-miR-4529-5p, hsa-miR-4530, hsa-miR-4531, hsa-miR-4533, hsa-miR-4534, hsa-miR-4535, hsa-miR-4537, hsa-miR-4538, hsa-miR-4539, hsa-miR-454-3p, hsa-miR-455-3p, hsa-miR-455-5p, hsa-miR-4632-3p, hsa-miR-4632-5p, hsa-miR-4633-3p, hsa-miR-4634, hsa-miR-4635, hsa-miR-4638-5p, hsa-miR-4639-3p, hsa-miR-4642, hsa-miR-4643, hsa-miR-4644,
hsa-miR-4645-3p, hsa-miR-4645-5p, hsa-miR-4646-3p, hsa-miR-4646-5p, hsa-miR-4647, hsa-miR-4648, hsa-miR-4649-3p, hsa-miR-4649-5p, hsa-miR-4650-5p, hsa-miR-4651, hsa-miR-4653-3p, hsa-miR-4653-5p, hsa-miR-4654, hsa-miR-4655-3p, hsa-miR-4656, hsa-miR-4657, hsa-miR-4659a-3p, hsa-miR-4659a-5p, hsa-miR-4659b-3p, hsa-miR-4659b-5p, hsa-miR-466, hsa-miR-4661-5p, hsa-miR-4662a-3p, hsa-miR-4662a-5p, hsa-miR-4662b,
hsa-miR-4664-5p, hsa-miR-4665-5p, hsa-miR-4666a-3p, hsa-miR-4667-3p, hsa-miR-4668-3p, hsa-miR-4668-5p, hsa-miR-4669, hsa-miR-4671-3p, hsa-miR-4672, hsa-miR-4673, hsa-miR-4674, hsa-miR-4675, hsa-miR-4676-5p, hsa-miR-4677-3p, hsa-miR-4677-5p, hsa-miR-4680-3p, hsa-miR-4684-3p, hsa-miR-4684-5p, hsa-miR-4685-3p, hsa-miR-4685-5p, hsa-miR-4687-3p, hsa-miR-4688, hsa-miR-4689, hsa-miR-4690-3p, hsa-miR-4690-5p,
hsa-miR-4691-3p, hsa-miR-4691-5p, hsa-miR-4692, hsa-miR-4693-3p, hsa-miR-4693-5p, hsa-miR-4695-3p, hsa-miR-4695-5p, hsa-miR-4696, hsa-miR-4697-3p, hsa-miR-4697-5p, hsa-miR-4698, hsa-miR-4701-3p, hsa-miR-4701-5p, hsa-miR-4703-3p, hsa-miR-4703-5p, hsa-miR-4705, hsa-miR-4707-3p, hsa-miR-4707-5p, hsa-miR-4708-5p, hsa-miR-4709-3p, hsa-miR-4709-5p, hsa-miR-4710, hsa-miR-4711-5p, hsa-miR-4712-3p, hsa-miR-4713-5p
